Disease: esophageal cancer
Species: Mus musculus
Database: Alliance of Genome Resources disease annotations
Description: A gastrointestinal system cancer that is located in the esophagus.
Identifier: DOID:5041
Synonyms: esophagus cancer; malignant tumor of esophagus
Parent terms: is a gastrointestinal system cancer; is a Esophageal Neoplasms
Child terms with annotated genes: palmoplantar keratoderma-esophageal carcinoma syndrome (1); esophageal carcinoma (152)
Evidence codes: IEA electronic annotation

Associated genes (30):
- Akt1 (Akt serine/threonine kinase 1): marker via orthology, IEA based on AKT1 (Hsa)
- Bhlhe41 (basic helix-loop-helix family, member e41): marker via orthology, IEA based on BHLHE41 (Hsa)
- Cxcl1 (C-X-C motif chemokine ligand 1): marker via orthology, IEA based on Cxcl1 (Rno)
- Cyp1a1 (cytochrome P450, family 1, subfamily a, polypeptide 1): implicated via orthology, IEA based on CYP1A1 (Hsa)
- Cyp24a1 (cytochrome P450, family 24, subfamily a, polypeptide 1): marker via orthology, IEA based on CYP24A1 (Hsa)
- Fgf2 (fibroblast growth factor 2): marker via orthology, IEA based on FGF2 (Hsa)
- Gpx3 (glutathione peroxidase 3): implicated via orthology, IEA based on GPX3 (Hsa)
- Gstm1 (glutathione S-transferase, mu 1): implicated via orthology, IEA based on GSTM1 (Hsa)
- Gstm2 (glutathione S-transferase, mu 2): implicated via orthology, IEA based on GSTM1 (Hsa)
- Gstm3 (glutathione S-transferase, mu 3): implicated via orthology, IEA based on GSTM1 (Hsa)
- Gstm6 (glutathione S-transferase, mu 6): implicated via orthology, IEA based on GSTM1 (Hsa)
- Gstt1 (glutathione S-transferase, theta 1): implicated via orthology, IEA based on GSTT1 (Hsa)
- Hmox1 (heme oxygenase 1): marker via orthology, IEA based on Hmox1 (Rno)
- Il10 (interleukin 10): marker via orthology, IEA based on IL10 (Hsa)
- Il1b (interleukin 1 beta): marker via orthology, IEA based on IL1B (Hsa)
- Il1r2 (interleukin 1 receptor, type II): implicated via orthology, IEA based on IL1R2 (Hsa)
- Il5 (interleukin 5): marker via orthology, IEA based on Il5 (Rno)
- Lzts1 (leucine zipper, putative tumor suppressor 1): implicated via orthology, IEA based on LZTS1 (Hsa)
- Mir155 (microRNA 155): marker via orthology, IEA based on MIR155 (Hsa)
- Mxi1 (MAX interactor 1, dimerization protein): implicated via orthology, IEA based on Mxi1 (Rno)
- Myd88 (myeloid differentiation primary response gene 88): marker via orthology, IEA based on MYD88 (Hsa)
- Pik3ca (phosphatidylinositol-4,5-bisphosphate 3-kinase catalytic subunit alpha): marker via orthology, IEA based on PIK3CA (Hsa)
- Pten (phosphatase and tensin homolog): implicated via orthology, IEA based on PTEN (Hsa)
- Sec14l1 (SEC14-like lipid binding 1): implicated via orthology, IEA based on SEC14 (Sce)
- Sec14l2 (SEC14-like lipid binding 2): implicated via orthology, IEA based on SEC14 (Sce)
- Sec14l3 (SEC14-like lipid binding 3): implicated via orthology, IEA based on SEC14 (Sce)
- Sec14l4 (SEC14-like lipid binding 4): implicated via orthology, IEA based on SEC14 (Sce)
- Sec14l5 (SEC14-like lipid binding 5): implicated via orthology, IEA based on SEC14 (Sce)
- Tnfaip3 (tumor necrosis factor, alpha-induced protein 3): implicated via orthology, IEA based on TNFAIP3 (Hsa)
- Xrcc1 (X-ray repair complementing 1): implicated via orthology, IEA based on XRCC1 (Hsa)

Further genes annotated to more specific terms (141):
- Ephb4 (Eph receptor B4)
- Cxcr4 (C-X-C motif chemokine receptor 4)
- Gpx7 (glutathione peroxidase 7)
- Ptgs1 (prostaglandin-endoperoxide synthase 1)
- Htra1 (HtrA serine peptidase 1)
- Tap2 (transporter 2, ATP-binding cassette, sub-family B (MDR/TAP))
- Cdc5lrt5 (cell division cycle 5 like, retrotransposed 5)
- Acod1 (aconitate decarboxylase 1)
- Kmt2d (lysine (K)-specific methyltransferase 2D)
- Egfr (epidermal growth factor receptor)
- Ptger2 (prostaglandin E receptor 2 (subtype EP2))
- Cyp26a1 (cytochrome P450, family 26, subfamily a, polypeptide 1)
- Ca12 (carbonic anhydrase 12)
- Slc16a10 (solute carrier family 16 (monocarboxylic acid transporters), member 10)
- Foxp1 (forkhead box P1)
- Fat1 (FAT atypical cadherin 1)
- Grb7 (growth factor receptor bound protein 7)
- Rhbdf2 (rhomboid 5 homolog 2)
- Junb (jun B proto-oncogene, AP-1 transcription factor subunit)
- Sod2 (superoxide dismutase 2, mitochondrial)
- Chrna5 (cholinergic receptor, nicotinic, alpha polypeptide 5)
- Cyp1b1 (cytochrome P450, family 1, subfamily b, polypeptide 1)
- Efnb2 (ephrin B2)
- Tap1 (transporter 1, ATP-binding cassette, sub-family B (MDR/TAP))
- Ptprt (protein tyrosine phosphatase receptor type T)
- Becn1 (beclin 1, autophagy related)
- Ercc1 (excision repair cross-complementing rodent repair deficiency, complementation group 1)
- Mmp2 (matrix metallopeptidase 2)
- Mmp1a (matrix metallopeptidase 1a (interstitial collagenase))
- Dnmt3b (DNA methyltransferase 3B)
- Slc67a1 (solute carrier family 67 member 1)
- Nos3 (nitric oxide synthase 3, endothelial cell)
- Ehmt2 (euchromatic histone lysine N-methyltransferase 2)
- Cdc5lrt6 (cell division cycle 5 like, retrotransposed 6)
- Setd5 (SET domain containing 5)
- Dcc (DCC netrin 1 receptor)
- Mir432 (microRNA 432)
- Ptger4 (prostaglandin E receptor 4 (subtype EP4))
- Col14a1 (collagen, type XIV, alpha 1)
- Cdc5lrt1 (cell division cycle 5 like, retrotransposed 1)
- Dpp4 (dipeptidylpeptidase 4)
- Birc3 (baculoviral IAP repeat-containing 3)
- Ctsb (cathepsin B)
- Gstp1 (glutathione S-transferase, pi 1)
- Axin1 (axin 1)
- Tet3 (tet methylcytosine dioxygenase 3)
- Erbb4 (erb-b2 receptor tyrosine kinase 4)
- Mir31 (microRNA 31)
- Rnf6 (ring finger protein (C3H2C3 type) 6)
- Smo (smoothened, frizzled class receptor)
- Bcl2 (B cell leukemia/lymphoma 2)
- Ehmt1 (euchromatic histone methyltransferase 1)
- Tert (telomerase reverse transcriptase)
- Idh2 (isocitrate dehydrogenase 2 (NADP+), mitochondrial)
- Mmp1b (matrix metallopeptidase 1b (interstitial collagenase))
- Fubp1 (far upstream element (FUSE) binding protein 1)
- Chrna7 (cholinergic receptor, nicotinic, alpha polypeptide 7)
- Ptges (prostaglandin E synthase)
- Mmp9 (matrix metallopeptidase 9)
- Kdm5b (lysine demethylase 5B)
- Arid1a (AT-rich interaction domain 1A)
- Azgp1 (alpha-2-glycoprotein 1, zinc)
- Emx2 (empty spiracles homeobox 2)
- Bmp6 (bone morphogenetic protein 6)
- Gstp3 (glutathione S-transferase pi 3)
- Ptch1 (patched 1)
- Mmp12 (matrix metallopeptidase 12)
- Pbx3 (pre B cell leukemia homeobox 3)
- Mir494 (microRNA 494)
- Runx2 (runt related transcription factor 2)
- Spen (spen family transcription repressor)
- Cbx8 (chromobox 8)
- Kdm6a (lysine (K)-specific demethylase 6A)
- Gstp2 (glutathione S-transferase, pi 2)
- Runx1 (runt related transcription factor 1)
- Cdc5lrt9 (cell division cycle 5 like, retrotransposed 9)
- Psmb9 (proteasome (prosome, macropain) subunit, beta type 9 (large multifunctional peptidase 2))
- Ptger3 (prostaglandin E receptor 3 (subtype EP3))
- Kdm4c (lysine (K)-specific demethylase 4C)
- Calr (calreticulin)
- Wrap53 (WD repeat containing, antisense to Trp53)
- Ptgs2 (prostaglandin-endoperoxide synthase 2)
- Abl1 (Abl proto-oncogene 1, non-receptor tyrosine kinase)
- Trp53 (transformation related protein 53)
- Mmp3 (matrix metallopeptidase 3)
- Fanca (Fanconi anemia, complementation group A)
- Mir127 (microRNA 127)
- Kat2b (K(lysine) acetyltransferase 2B)
- Pagr1a (PAXIP1 associated glutamate rich protein 1A)
- Chrnb4 (cholinergic receptor, nicotinic, beta polypeptide 4)
- Map3k1 (mitogen-activated protein kinase kinase kinase 1)
- Cdc5lrt4 (cell division cycle 5 like, retrotransposed 4)
- Fap (fibroblast activation protein)
- Sult1a1 (sulfotransferase family 1A, phenol-preferring, member 1)
- Vdr (vitamin D (1,25-dihydroxyvitamin D3) receptor)
- Stat3 (signal transducer and activator of transcription 3)
- Casp8 (caspase 8)
- Cdc5l (cell division cycle 5-like)
- Clptm1l (CLPTM1-like)
- Dab2ip (disabled 2 interacting protein)
- Mbd4 (methyl-CpG binding domain protein 4)
- Hoxb7 (homeobox B7)
- Mir10a (microRNA 10a)
- Fgfr4 (fibroblast growth factor receptor 4)
- Cdkn2b (cyclin dependent kinase inhibitor 2B)
- Fes (Fes proto-oncogene, tyrosine kinase)
- Tet2 (tet methylcytosine dioxygenase 2)
- Cdc5lrt10 (cell division cycle 5 like, retrotransposed 10)
- Mgmt (O-6-methylguanine-DNA methyltransferase)
- Epb41l3 (erythrocyte membrane protein band 4.1 like 3)
- Brca2 (breast cancer 2, early onset)
- Wwox (WW domain-containing oxidoreductase)
- Mlh1 (mutL homolog 1)
- Cyp19a1 (cytochrome P450, family 19, subfamily a, polypeptide 1)
- Krt14 (keratin 14)
- Xpo1 (exportin 1)
- Kmt2c (lysine (K)-specific methyltransferase 2C)
- Cdc5lrt8 (cell division cycle 5 like, retrotransposed 8)
- Mir193a (microRNA 193a)
- Cdc5lrt7 (cell division cycle 5 like, retrotransposed 7)
- Slc7a5 (solute carrier family 7 (cationic amino acid transporter, y+ system), member 5)
- Rictor (RPTOR independent companion of MTOR, complex 2)
- Bmi1 (Bmi1 proto-oncogene, polycomb ring finger)
- Atm (ataxia telangiectasia mutated)
- Ghrl (ghrelin)
- Ezh2 (enhancer of zeste 2 polycomb repressive complex 2 subunit)
- Kdr (kinase insert domain protein receptor)
- Msh2 (mutS homolog 2)
- Tnfrsf10b (tumor necrosis factor receptor superfamily, member 10b)
- Slc1a5 (solute carrier family 1 (neutral amino acid transporter), member 5)
- Tgfbr2 (transforming growth factor, beta receptor II)
- Runx3 (runt related transcription factor 3)
- Socs1 (suppressor of cytokine signaling 1)
- Bst2 (bone marrow stromal cell antigen 2)
- Krt7 (keratin 7)
- Brca1 (breast cancer 1, early onset)
- Foxa1 (forkhead box A1)
- Azin1 (antizyme inhibitor 1)
- Jak2 (Janus kinase 2)
- Fas (Fas cell surface death receptor)
- Mmp14 (matrix metallopeptidase 14 (membrane-inserted))
